Skin - Sun Exposed (Lower Leg) Male 60-69
Homo sapiens, Enrichr library GTEx Tissues V8 2023

Set type: genes expressed above or below average in a tissue or tissue sample
Resource: https://gtexportal.org/home/

Up-regulated or higher (100):
PKP1, ADGRF2P, CTNNBIP1, TYR, BICD2, GJB4, SLC52A1, DAPL1, SACK1G, IGFL3, HS3ST6, JUP, ADGRF4, DLX5, EFNA3, PLA2G4E, IFFO2, KLK7, DCT, KPRP, KLK5, DEGS1, ZNF750, TMPRSS13, IGFL2,
KRT1, WNT3, RDH12, SDR9C7, EXPH5, TFAP2C, CENPP, FLG, UNC93A, DSC1, MLANA, POU2F3, DLX3, PERP, ALOX12B, KRT2, PNPLA1, THEM5, C2CD4D, KLRF2, KCNK7, SAPCD1, NIPAL4, SERPINA12, AADACL2,
DSC3, KRT80, CA6, TMEM45A, POU3F1, CYP4F22, PARD6G, COL17A1, CWH43, TNFRSF19, IL36B, PSAPL1, TYRP1, SACK1B, ANKRD35, DSP, FOXN1, LIPM, FAM110A, LGALSL, EPPK1, CLEC2A, RASSF10, DSG1, TINCR,
CASP14, KPLCE, KRT10, CDHR1, EPHB3, SRY, ACER1, SERPINB5, SACK1C, ABCA12, IDE, TFAP2A, LGALS7B, ALOXE3, IL36RN, SERPINB7, KLC3, DMKN, CALML5, POF1B, KRT14, CXCL14, CDSN, BPIFC, TUFT1
